TG(24:1(15Z)/22:1(13Z)/20:4(8Z,11Z,14Z,17Z))
Homo sapiens, Harmonizome dataset HMDB Metabolites of Enzymes

Link: http://www.hmdb.ca/metabolites/HMDB52136
Set type: metabolite
Association: protein-metabolite associations by manual literature curation
Measurement: association by literature curation

Genes (34):
- APOA1 (apolipoprotein A1)
- APOA4 (apolipoprotein A4)
- APOA5 (apolipoprotein A5)
- APOB (apolipoprotein B)
- APOC3 (apolipoprotein C3)
- APOE (apolipoprotein E)
- CD36 (CD36 molecule (CD36 blood group))
- CEL (carboxyl ester lipase)
- CES1 (carboxylesterase 1)
- CETP (cholesteryl ester transfer protein)
- CPT1A (carnitine palmitoyltransferase 1A)
- CPT1B (carnitine palmitoyltransferase 1B)
- CPT2 (carnitine palmitoyltransferase 2)
- DGAT1 (diacylglycerol O-acyltransferase 1)
- DGAT2 (diacylglycerol O-acyltransferase 2)
- LIPA (lipase A, lysosomal acid type)
- LIPC (lipase C, hepatic type)
- LIPE (lipase E, hormone sensitive type)
- LIPF (lipase F, gastric type)
- LIPG (lipase G, endothelial type)
- LPL (lipoprotein lipase)
- MGLL (monoglyceride lipase)
- MOGAT1 (monoacylglycerol O-acyltransferase 1)
- MOGAT2 (monoacylglycerol O-acyltransferase 2)
- MOGAT3 (monoacylglycerol O-acyltransferase 3)
- MTTP (microsomal triglyceride transfer protein)
- P4HB (prolyl 4-hydroxylase subunit beta)
- PLB1 (phospholipase B1)
- PNLIP (pancreatic lipase)
- PNLIPRP1 (pancreatic lipase related protein 1)
- PNLIPRP2 (pancreatic lipase related protein 2 (gene/pseudogene))
- PNPLA3 (patatin like domain 3, 1-acylglycerol-3-phosphate O-acyltransferase)
- PNPLA4 (patatin like domain 4, phospholipase and triacylglycerol lipase)
- SLC27A1 (solute carrier family 27 member 1)
